aerobic respiration (linear view)
Saccharomyces cerevisiae, YeastCyc, ConsensusPathDB

Genes (36):
- COB (cytochrome b)
- COR1 (ubiquinol--cytochrome-c reductase subunit COR1)
- COX1 (cytochrome c oxidase subunit 1)
- COX11 (Cox11p)
- COX12 (cytochrome c oxidase subunit VIb)
- COX13 (cytochrome c oxidase subunit VIa)
- COX16 (Cox16p)
- COX18 (membrane insertase COX18)
- COX19 (Cox19p)
- COX2 (cytochrome c oxidase subunit 2)
- COX20 (Cox20p)
- COX23 (Cox23p)
- COX3 (cytochrome c oxidase subunit 3)
- COX4 (cytochrome c oxidase subunit IV)
- COX5A (cytochrome c oxidase subunit Va)
- COX5B (cytochrome c oxidase subunit Vb)
- COX6 (cytochrome c oxidase subunit VI)
- COX7 (cytochrome c oxidase subunit VII)
- COX8 (cytochrome c oxidase subunit VIII)
- COX9 (cytochrome c oxidase subunit VIIa)
- CYT1 (ubiquinol--cytochrome-c reductase catalytic subunit CYT1)
- NDE1 (NADH-ubiquinone reductase (H(+)-translocating) NDE1)
- NDE2 (NADH-ubiquinone reductase (H(+)-translocating) NDE2)
- NDI1 (NADH-ubiquinone reductase (H(+)-translocating) NDI1)
- QCR10 (ubiquinol--cytochrome-c reductase subunit 10)
- QCR2 (ubiquinol--cytochrome-c reductase subunit 2)
- QCR6 (ubiquinol--cytochrome-c reductase subunit 6)
- QCR7 (ubiquinol--cytochrome-c reductase subunit 7)
- QCR8 (ubiquinol--cytochrome-c reductase subunit 8)
- QCR9 (ubiquinol--cytochrome-c reductase subunit 9)
- RIP1 (ubiquinol--cytochrome-c reductase catalytic subunit RIP1)
- SDH1 (succinate dehydrogenase flavoprotein subunit SDH1)
- SDH2 (succinate dehydrogenase iron-sulfur protein subunit SDH2)
- SDH3 (succinate dehydrogenase cytochrome b subunit SDH3)
- SDH4 (succinate dehydrogenase membrane anchor subunit SDH4)
- SDH9 (succinate dehydrogenase SDH9)
